Cell type: Cancer cell, Blood, Germ cell tumor
Species: Homo sapiens
Database: CellMarker 2.0
Cell Ontology: CL:0001064
Papers: Developing a Highly Specific Biomarker for Germ Cell Malignancies: Plasma miR371 Expression Across the Germ Cell Malignancy Spectrum. Journal of clinical oncology : official journal of the American Society of 2019 (PMID 31553692)
Tissue: Blood
Condition: Germ cell tumor

Marker genes (3):
- β-HCG: experiment (PMID 31553692)
- AFP (alpha fetoprotein): experiment (PMID 31553692)
- LDH: experiment (PMID 31553692)
